G-quadruplex DNA binding
Homo sapiens, miEAA, miRPathDB GO Molecular function mature

microRNAs (2):
- hsa-miR-3173-3p
- hsa-miR-6891-5p
